GOCC_SEX_CHROMATIN
Homo sapiens, MSigDB 2026.2.Hs, GO cellular component

sex chromatin

Exact source: GO:0001739

Members (6):
EED MACROH2A1 PHC1 RING1 RNF2 SUZ12
